Organism: Bos taurus
Source: Gene Ontology annotations
Aspect: biological process
Evidence codes: IEA electronic annotation; ISS sequence or structural similarity

Genes annotated directly (1):
- CCL3 (chemokine (C-C motif) ligand 3): involved in, ISS

Genes annotated directly: involved in, IEA (7):
- HTR1D (5-hydroxytryptamine receptor 1D)
- HOXA1 (homeobox A1)
- HTR1A (5-hydroxytryptamine receptor 1A)
- HTR1B (5-hydroxytryptamine receptor 1B)
- BAIAP3 (BAI1 associated protein 3)
- RELN (reelin)
- HTR2B (5-hydroxytryptamine receptor 2B)

Further genes annotated to more specific terms (32):
GRPR, MEF2C, PARP1, PTGDS, CFAP20, A0A3Q1MER2, NR1D1, FAM237A, APOE, LEPR, MC4R, GRP, QRFP, TNF, GPR171, CNTNAP4, STRA6, MCHR1, HCRTR2, INSL5, NR4A3, ADRB1, GNAI1, ADA, MTOR,
AGRP, PYY, FXR1, DRD2, GH1, STAT3, DLG4

GO term: regulation of behavior
Any process that modulates the frequency, rate or extent of behavior, the internally coordinated responses (actions or inactions) of whole living organisms (individuals or groups) to internal or external stimuli.
Identifier: GO:0050795
Synonyms: regulation of behaviour
Parent terms: is a regulation of multicellular organismal process
Regulates: regulates behavior
Child terms with annotated genes: regulation of circadian sleep/wake cycle (7); positive regulation of behavior (10); negative regulation of behavior (2); regulation of feeding behavior (16); regulation of locomotor rhythm (1); regulation of grooming behavior (2); regulation of behavioral fear response (5)
